Transforming protein RhoA (RHOA)
Therapeutic Target Database, discontinued target

Gene: RHOA
Synonyms: h12; Rho cDNA clone 12; RHO12; ARHA; ARH12
Class: Small GTPase
EC number: EC 3.6.5.2
Function: Involved in a microtubule-dependent signal that is required for the myosin contractile ring formation during cell cycle cytokinesis. Plays an essential role in cleavage furrow formation. Required for the apical junction formation of keratinocyte cell-cell adhesion. Stimulates PKN2 kinase activity. May be an activator of PLCE1. Activated by ARHGEF2, which promotes the exchange of GDP for GTP. Essential for the SPATA13-mediated regulation of cell migration and adhesion assembly and disassembly. The MEMO1-RHOA-DIAPH1 signaling pathway plays an important role in ERBB2-dependent stabilization of microtubules at the cell cortex. It controls the localization of APC and CLASP2 to the cell membrane, via the regulation of GSK3B activity. In turn, membrane-bound APC allows the localization of the MACF1 to the cell membrane, which is required for microtubule capture and stabilization. Regulates a signal transduction pathway linking plasma membrane receptors to the assembly of focal adhesions and actin stress fibers. Involved in a microtubule-dependent signal that is required for the myosin contractile ring formation during cell cycle cytokinesis. Plays an essential role in cleavage furrow formation. Required for the apical junction formation of keratinocyte cell-cell adhesion. May be an activator of PLCE1. Activated by ARHGEF2, which promotes the exchange of GDP for GTP. Essential for the SPATA13-mediated regulation of cell migration and adhesion assembly and disassembly. The MEMO1-RHOA-DIAPH1 signaling pathway plays an important role in ERBB2-dependent stabilization of microtubules at the cell cortex. It controls the localization of APC and CLASP2 to the cell membrane, via the regulation of GSK3B activity. In turn, membrane-bound APC allows the localization of the MACF1 to the cell membrane, which is required for microtubule capture and stabilization. Regulates KCNA2 potassium channel activity by reducing its location at the cell surface in response to CHRM1 activation; promotes KCNA2 endocytosis. Regulates a signal transduction pathway linking plasma membrane receptors to the assembly of focal adhesions and actin stress fibers.

Drugs by highest clinical status
Discontinued in Phase 1: ES-285 (inhibitor)
